Organism: Mus musculus
Source: miEAA, miRBase Cluster precursor

microRNAs (2):
mmu-mir-219a-1 mmu-mir-219c

microRNA set: chr17 34024983 34025071
